Organism: Homo sapiens
Source: Enrichr library PFOCR Pathways 2023
Set type: genes read from a pathway figure of a published paper
Resource: https://pfocr.wikipathways.org/

Genes (9):
- ABCA12 (ATP binding cassette subfamily A member 12)
- CD14 (CD14 molecule)
- ELOVL4 (ELOVL fatty acid elongase 4)
- FLG (filaggrin)
- GLI1 (GLI family zinc finger 1)
- LORICRIN (loricrin cornified envelope precursor protein)
- SRC (SRC proto-oncogene, non-receptor tyrosine kinase)
- UGCG (UDP-glucose ceramide glucosyltransferase)
- VDR (vitamin D receptor)

Gene list: PMC3687803 F1
Study: PMC3687803
